deoxyhypusine monooxygenase activity
Mus musculus, Gene Ontology annotations

Catalysis of the reaction: protein N6-(4-aminobutyl)-L-lysine + donor-H2 + O2 = protein N6-((R)-4-amino-2-hydroxybutyl)-L-lysine + acceptor + H2O.

Identifier: GO:0019135
Synonyms: deoxyhypusine hydroxylase activity
Parent terms: is a monooxygenase activity; is a oxidoreductase activity, acting on paired donors, with incorporation or reduction of molecular oxygen; is a catalytic activity, acting on a protein
Aspect: molecular function
Evidence codes: IBA biological aspect of ancestor; IEA electronic annotation; IMP mutant phenotype; ISO sequence orthology; ISS sequence or structural similarity

Genes annotated directly (1):
- Dohh (deoxyhypusine hydroxylase/monooxygenase): enables, IMP (part of peptidyl-hypusine biosynthetic process; has input Eif5a; has output Eif5a) PMID:24832488; IEA; ISS; IBA; 1 more
